Organism: Homo sapiens
Source: Harmonizome dataset HMDB Metabolites of Enzymes
Set type: metabolite
Association: protein-metabolite associations by manual literature curation
Measurement: association by literature curation

Genes (34):
- MOGAT2 (monoacylglycerol O-acyltransferase 2)
- APOC3 (apolipoprotein C3)
- APOE (apolipoprotein E)
- MTTP (microsomal triglyceride transfer protein)
- PLB1 (phospholipase B1)
- LIPG (lipase G, endothelial type)
- LPL (lipoprotein lipase)
- APOA1 (apolipoprotein A1)
- LIPC (lipase C, hepatic type)
- LIPE (lipase E, hormone sensitive type)
- DGAT2 (diacylglycerol O-acyltransferase 2)
- CPT1B (carnitine palmitoyltransferase 1B)
- PNLIP (pancreatic lipase)
- APOA5 (apolipoprotein A5)
- APOA4 (apolipoprotein A4)
- CPT2 (carnitine palmitoyltransferase 2)
- CES1 (carboxylesterase 1)
- SLC27A1 (solute carrier family 27 member 1)
- APOB (apolipoprotein B)
- PNLIPRP1 (pancreatic lipase related protein 1)
- LIPF (lipase F, gastric type)
- CD36 (CD36 molecule (CD36 blood group))
- PNPLA3 (patatin like domain 3, 1-acylglycerol-3-phosphate O-acyltransferase)
- CEL (carboxyl ester lipase)
- PNPLA4 (patatin like domain 4, phospholipase and triacylglycerol lipase)
- LIPA (lipase A, lysosomal acid type)
- PNLIPRP2 (pancreatic lipase related protein 2 (gene/pseudogene))
- CPT1A (carnitine palmitoyltransferase 1A)
- P4HB (prolyl 4-hydroxylase subunit beta)
- MOGAT3 (monoacylglycerol O-acyltransferase 3)
- CETP (cholesteryl ester transfer protein)
- DGAT1 (diacylglycerol O-acyltransferase 1)
- MGLL (monoglyceride lipase)
- MOGAT1 (monoacylglycerol O-acyltransferase 1)

Gene set: TG(20:0/20:3n6/20:3n6)
Link: http://www.hmdb.ca/metabolites/HMDB45959
